Organism: Xenopus tropicalis
Source: Alliance of Genome Resources disease annotations
Further genes annotated only to more specific terms: 873
Evidence codes: IEA electronic annotation

Associated genes (44):
- ahnak (AHNAK nucleoprotein): implicated via orthology, IEA based on Ahnak (Rno)
- b2m (beta-2-microglobulin): marker via orthology, IEA based on B2M (Hsa)
- bcl2 (B-cell CLL/lymphoma 2): implicated via orthology, IEA based on BCL2 (Hsa)
- c1h9orf72 (chromosome 1 C9orf72 homolog): implicated via orthology, IEA based on C9orf72 (Mmu)
- casp8 (caspase 8): marker via orthology, IEA based on CASP8 (Hsa)
- ccl4 (C-C motif chemokine ligand 4): marker via orthology, IEA based on CCL4 (Hsa)
- cd200 (CD200 molecule): implicated via orthology, IEA based on Cd200 (Mmu)
- cenpa (centromere protein A): implicated via orthology, IEA based on CENPA (Hsa)
- csf3 (colony stimulating factor 3): marker via orthology, IEA based on CSF3 (Hsa)
- ctla4 (cytotoxic T-lymphocyte associated protein 4): implicated via orthology, IEA based on CTLA4 (Hsa)
- dll4 (delta-like 4): marker via orthology, IEA based on Dll4 (Rno)
- dmbt1l (deleted in malignant brain tumors 1 protein like): marker via orthology, IEA based on CD163 (Hsa)
- epx (eosinophil peroxidase): marker via orthology, IEA based on MPO (Hsa)
- f3 (coagulation factor III (thromboplastin, tissue factor)): marker via orthology, IEA based on F3 (Hsa)
- fas (Fas cell surface death receptor): marker via orthology, IEA based on FAS (Hsa)
- gpr132 (G protein-coupled receptor 132): implicated via orthology, IEA based on Gpr132 (Mmu)
- idh1 (isocitrate dehydrogenase 1 (NADP+)): implicated via orthology, IEA based on IDH1 (Hsa)
- il10 (interleukin 10): marker via orthology, IEA based on Il10 (Rno)
- itch (itchy E3 ubiquitin protein ligase): implicated via orthology, IEA based on ITCH (Hsa)
- itgad (integrin subunit alpha D): marker via orthology, IEA based on ITGAM (Hsa)
- LOC101735096 (integrin alpha-D): marker via orthology, IEA based on ITGAM (Hsa)
- LOC105946710 (C-C motif chemokine 4 homolog): marker via orthology, IEA based on CCL4 (Hsa)
- LOC116407803 (integrin alpha-M-like): marker via orthology, IEA based on ITGAM (Hsa)
- mhc1-uaa (major histocompatibility complex, class I, UA alpha chain): implicated via orthology, IEA based on HLA-B (Hsa)
- mhc1-uca (major histocompatibility complex, class 1, UC alpha chain): implicated via orthology, IEA based on HLA-B (Hsa)
- mhc2-daa (major histocompatibility complex, class II, DA alpha): implicated via orthology, IEA based on HLA-DQA1 (Hsa)
- mhc2-dab (major histocompatibility complex, class II, DA beta): implicated via orthology, IEA based on HLA-DRB1 (Hsa); IEA based on HLA-DQB1 (Hsa), HLA-DRB1 (Hsa)
- mmp1 (matrix metallopeptidase 1): marker via orthology, IEA based on Mmp1 (Rno)
- mmp2 (matrix metallopeptidase 2): marker via orthology, IEA based on MMP2 (Hsa)
- mmp9.2 (matrix metallopeptidase 9 gene 2): marker via orthology, IEA based on MMP9 (Hsa)
- mpo (myeloperoxidase): marker via orthology, IEA based on MPO (Hsa)
- notch1 (notch 1 receptor): marker via orthology, IEA based on Notch1 (Rno)
- parp1 (poly(ADP-ribose) polymerase 1): implicated via orthology, IEA based on PARP1 (Hsa)
- plcg1 (phospholipase C gamma 1): implicated via orthology, IEA based on PLCG1 (Hsa)
- ptpn22 (protein tyrosine phosphatase non-receptor type 22): implicated via orthology, IEA based on PTPN22 (Hsa)
- rag1 (recombination activating gene 1): implicated via orthology, IEA based on RAG1 (Hsa)
- rpe65 (retinal pigment epithelium-specific protein 65kDa): implicated via orthology, IEA based on RPE65 (Hsa)
- sell (selectin L): marker via orthology, IEA based on Sell (Rno)
- siae (sialic acid acetylesterase): implicated via orthology, IEA based on SIAE (Hsa)
- tf (transferrin): marker via orthology, IEA based on LTF (Hsa)
- tnf (tumor necrosis factor): marker via orthology, IEA based on TNF (Hsa)
- tnfrsf1a (TNF receptor superfamily member 1A): marker via orthology, IEA based on TNFRSF1A (Hsa)
- xilr1 (Ig-like receptor 1): implicated via orthology, IEA based on KIR3DS1 (Hsa)
- xilr2 (Ig-like receptor 2): implicated via orthology, IEA based on KIR3DS1 (Hsa)

Disease: autoimmune disease
An immune system disease that is an overactive immune response of the body against substances and tissues normally present in the body resulting from an abnormal functioning of the immune system that results in the production of antibodies or T cell directed against the host tissues.
Identifier: DOID:417
Synonyms: autoimmune diseases; autoimmune hypersensitivity disease; hypersensitivity reaction type II disease
Parent terms: is a immune system disease
Child terms with annotated genes: autoimmune disease of endocrine system (236); autoimmune disease of exocrine system (57); autoimmune disease of gastrointestinal tract (189); autoimmune disease of musculoskeletal system (579); autoimmune disease of urogenital tract (38); autoimmune disease of blood (36); autoimmune disease of cardiovascular system (106); immunodeficiency 85 (1); immunodeficiency 87 (1); infantile onset multisystem autoimmune disease (6); X-linked immunodeficiency with magnesium defect, Epstein-Barr virus infection, and neoplasia (1); IgG4-related disease (1); autoimmune interstitial lung, joint, and kidney disease (1); CINCA syndrome (6); immune dysregulation-polyendocrinopathy-enteropathy-X-linked syndrome (2); membranous glomerulonephritis (34); Addison's disease (4); IgA glomerulonephritis (59); autoimmune disease of the nervous system (246); autoimmune lymphoproliferative syndrome (7); Anti-Neutrophil Cytoplasmic Antibody-Associated Vasculitis (14)
